Disease: developmental and epileptic encephalopathy 122
Species: Homo sapiens
Database: Rat Genome Database disease ontology annotations
Description: A developmental and epileptic encephalopathy that is characterized by infantile hypotonia, severe neurodevelopmental delay, intractable seizures, and distinct dysmorphic features and that has material basis in homozygous mutation in the MDGA2 gene on chromosome 14q21.
Identifier: DOID:0051091
Synonyms: DEE122
Parent terms: is a autosomal recessive disease; is a developmental and epileptic encephalopathy
Evidence codes: IAGP association of genotype and phenotype

Genes annotated directly (1):
- MDGA2 (MAM domain containing glycosylphosphatidylinositol anchor 2): IAGP from ClinVar; IAGP from OMIM
